Organism: Mus musculus
Source: Mouse Genome Informatics, Mammalian Phenotype annotations of single-gene genotypes

Genes whose perturbation gives this phenotype (6):
- Aebp2 (AE binding protein 2): Aebp2<Gt(BC0681)Wtsi>/Aebp2<+> PMID:21949878
- Edn3 (endothelin 3): Edn3<tm1Ywa>/Edn3<tm1Ywa> PMID:8001160
- Ednrb (endothelin receptor type B): Ednrb<tm1Ywa>/Ednrb<tm1Ywa> PMID:8001159
- Ihh (Indian hedgehog): Ihh<tm1Amc>/Ihh<tm1Amc> PMID:10821773
- Ret (ret proto-oncogene): Ret<tm1Cos>/Ret<tm2(RET)Jmi> PMID:18414682
- Sox10 (SRY (sex determining region Y)-box 10): Sox10<tm4Weg>/Sox10<tm4Weg> PMID:17699610; Sox10<Dom>/Sox10<+> PMID:20739296; Sox10<tm1Weg>/Sox10<+> PMID:16586440

Phenotype: aganglionic megacolon
extreme dilation of the colon due to defects in innervation from the ganglia, or absence of the ganglia of the myenteric plexus
Identifier: MP:0002926
Parent terms: is a megacolon
